Transcription factor: ZNF142 (zinc finger protein 142)
Species: Homo sapiens
Database: ChEA3, Enrichr query co-occurrence library
Content: the 300 genes that most often appear with the factor in gene lists submitted for enrichment analysis

Co-occurring genes (298):
SRCAP NCOA3 PPRC1 AURKB LRIG1 HCFC1 NCOR2 EGR1 NOL6 PDPK1 POLR1G FASN HOOK2 BHLHE40 SRRM2 FANCA POLR2A ANKRD11 CREBBP PKN1 WNK1 BRD2 GNPDA1 POLR1B SPEN
ACOD1 PLEC DDOST FEM1C POLE KHSRP MDC1 MRTFA PHRF1 PITRM1 GEMIN4 NISCH GCN1 NOP2 ZMIZ2 RANGAP1 HHAT ARID1A POLR1A SEC16A TRAF3 MCM7 AGO2 EP400 DNMT1
SCRIB PXDN ITPR3 MEF2D PRRC2B KMT2B SETD1A ILF3 MMS19 BAZ2A BCL9L SRRT TNPO2 WDR4 NFIC PFAS PRRC2A AKAP13 SETD1B ATXN2L MYBBP1A CTDSP2 RNASE12 PTBP1 DNPEP
MKI67 SLC7A5 PTPN23 RREB1 CHD8 EDC4 NUMA1 RIPOR1 DYNC1H1 SBF1 CHD6 PRNP FLNB INTS1 SLC6A4 ZZEF1 USP36 EIF4G1 MARK2 TRRAP FGFR1 SPTAN1 HERC2 NOTCH1 THBS1
MPRIP CELSR1 RBM14 SMG5 SIPA1L3 JADE2 RAPGEF1 RERE NOP14 SMARCA4 RAD54L2 EP300 KANSL3 UBR4 NXF1 MELTF CIC BOP1 TCOF1 MTCL2 TAF1C ETFA NBEAL2 LARP1 CHAF1A
KMT2A AHNAK AHDC1 BRCA1 PRKCSH SGK1 EXOC7 FOS TJAP1 TSC2 FAAP100 CLUH RARA MCM3 PLAGL2 PCNT SRMS LRCH4 CARM1 ANKRD52 ATXN2 TMEM201 RBM47 GATAD2A MLLT6
MACF1 SMARCC2 PKD1 ABCF1 STIP1 ULK1 CHD3 CRY2 DHX8 CHERP SYNE1 ZMIZ1 SLX4 TUBB2A EPRS1 TNRC18 LDLR POLA2 ZFYVE26 EHMT1 ZC3H4 ZFHX3 SQSTM1 DUSP12 RRP12
PCNX3 STK25 RPAP1 GAK SF3B3 CDK12 MYBL2 KDM6B CNNM3 MLF2 EHD1 NOP56 JUN PLK1 MYO9B INCENP ATG9A UBAP2L MEPCE ATP13A1 PIK3R2 CLCN7 LCOR REXO1 DDR2
INSL6 NAT10 BRPF1 PRR12 CBX6 RNF213 PTP4A3 GSE1 RPRD2 MLXIP CUX1 NUP210 ATAD5 ZYX SERPINB8 ZBTB40 FBF1 EPN1 DENND4B SYNE2 REPIN1 COLEC11 NUCLEOLIN MDN1 HSPB1
CAMTA2 PDCD11 ZNF777 PIK3C2B PRCC CHEK2 POPDC1 MCM3AP TCF7L1 ARID1B BARD1 HIVEP1 MYH9 CLEC16A PIEZO1 KDM2A NSD2 PGAP3 GPS1 ASAP1 MYC POM121C ASXL1 SNAPC4 DHX34
CABIN1 MED16 DOT1L CEP131 ITM2C DIDO1 KLHL21 SLC7A1 CCDC92 FOXK1 FOXM1 HUWE1 ESYT1 MEN1 CRTC3 URB2 DPYSL2 GGA3 TRIO SCAF4 SMIM29 MAP4K2 CCDC86 ZNF609 TUBA4A
PIGU NCOA6 HIPK2 AMOTL2 SCAP CYFIP2 PDLIM7 NDST2 ATG2A NOLC1 USP37 BCS1L SLC20A1 JMJD1C MINK1 ACACA TNK2 IGF2R SLC25A23 ZNF598 PASK DHX37 NCLN
